# immunodeficiency 98

Organism: Danio rerio
Source: Alliance of Genome Resources disease annotations
Evidence codes: IEA electronic annotation

A combined T cell and B cell immunodeficiency that is characterized by recurrent infections associated with lymphoproliferation and autoinflammation in the first decade of life and that has material basis in hemizygous mutation in the TLR8 gene on chromosome Xp22.

Associated genes (2):
- tlr8a (toll-like receptor 8a): implicated via orthology, IEA based on TLR8 (Hsa)
- tlr8b (toll-like receptor 8b): implicated via orthology, IEA based on TLR8 (Hsa)

Identifier: DOID:0061068
Synonyms: IMD98; inflammation, neutropenia, bone marrow failure, and lymphoproliferation caused by TLR8; INFLTR8; X-linked immunodeficiency 98 with autoinflammation
Parent terms: is a X-linked recessive disease; is a combined T cell and B cell immunodeficiency; is a Hereditary Autoinflammatory Diseases
